microRNA set: ZNF568
Species: Homo sapiens
Database: miEAA, miRTarBase mature

microRNAs (11):
- hsa-miR-1-3p
- hsa-miR-212-5p
- hsa-miR-3189-3p
- hsa-miR-335-5p
- hsa-miR-3613-3p
- hsa-miR-4448
- hsa-miR-4635
- hsa-miR-4668-5p
- hsa-miR-4757-5p
- hsa-miR-6744-3p
- hsa-miR-6878-3p
